Organism: Mus musculus
Source: miEAA, miRTarBase mature

microRNAs (2):
- mmu-miR-1983
- mmu-miR-412-3p

microRNA set: Fbp1
